release from viral latency
Macaca mulatta, Gene Ontology annotations

The process by which a virus begins to replicate following a latency replication decision (switch).

Identifier: GO:0019046
Parent terms: is a viral process; part of latent virus replication
Aspect: biological process
Evidence codes: IEA electronic annotation

Genes annotated directly (1):
- JUN (Jun proto-oncogene, AP-1 transcription factor subunit): involved in, IEA
